layer 2 of InsCx
Mus musculus (genes given as human orthologs), Harmonizome dataset Allen Brain Atlas Adult Mouse Brain Tissue Gene Expression Profiles

Set type: tissue
Association: gene-tissue associations by differential expression of gene across tissues
Measurement: gene expression by in situ hybridization

High expression (539):
CYTIP, ACTR2, CHD5, FBXO42, PEX5, RAB1A, INTS7, KLK5, POLR2K, ZNF778, SELENOW, CD300LF, LARS1, SPPL2C, ZNF148, LOC102723545, EHBP1, PPM1K, ACP3, DKK2, SORL1, SNX18, TMEM120B, PFKL, GSDMA,
CTNND2, JAZF1, CYCS, CDH10, ARHGAP45, PPP1R3C, RSPH4A, FBXO22, SIRPA, CIB1, SEC63, CCDC73, RAB12, KCTD11, OR10S1, B4GALT6, SAPCD2, BRAP, SLC6A19, KARS1, KLHL31, NNMT, CNOT7, PACS1, OR8D4,
LRRC30, UBE2C, IPO7, TFEC, DOLPP1, MCEE, CDYL2, NQO1, ZMYND15, TMEM52, TPI1, FBXL2, HILPDA, DHRS3, SV2B, RAD51C, RBM11, KLC1, PEBP1, EVC2, PRR14, PDSS2, TRAF4, HACE1, RAB5A,
BMP1, HSP90AB1, BLM, FAM171A2, METTL3, DYRK1A, SH3BGRL3, SLC30A3, GPATCH1, CELSR2, SLC39A10, PRKCI, ASXL3, SEL1L, TSPEAR, EGLN3, C2orf69, DPY19L1, CHIC2, SBNO1, AMBP, ZNF697, CYTH4, MED9, GRIA3,
WWC1, MMP16, C1orf185, TGM6, SRR, EIPR1, CCKBR, DUSP23, PIK3R1, IL17A, SCUBE1, ACADM, PRKCB, PCLO, HEXD, CLEC10A, RAD52, DYNC1H1, BNIP3, MRAS, GOLGA2, CNGB3, FBXO45, ADAMTS9, TMC2,
NVL, CACNB1, LRRC66, MICU1, SAMD4B, IMP3, ACTN4, OTUD6A, PADI1, DISC1, MAGI3, OLFM1, OR7C1, NOL4, MGAT5B, ZBTB34, NAA16, MRPL27, TXN2, DPEP2, EXTL1, COMMD3, DBX2, DPP4, LRRIQ1,
LY6G5C, PRSS16, RHAG, KEL, TPR, C10orf62, TRIM45, MAP6, THY1, SPACA1, FNTB, JMJD4, CYB5A, MAST3, FGFR1OP2, CHST1, ADAP1, HACD2, SNX10, DIABLO, RAG1, OXSM, MFAP1, PPP1R37, CYP2C9,
TCF23, HNRNPR, TMEM181, FBXO34, HSPA1L, TNNC1, PSMD8, KLF10, SLC16A8, AGA, DACT2, ECD, KNG1, CAP1, PDIA3, IL34, SUMO1, SLC22A16, CCDC175, FYRD1, SLC51B, PLAAT5, ADAD1, EHF, BRK1,
EIF4A1, LAPTM5, SOX9, PCSK2, TPPP, GNB1, RNF146, FBXO48, APOM, ECHDC2, RUFY1, SLC35G6, BCAS2, TMPRSS15, PKDREJ, NCF2, OR4D6, SDHAF3, TRIM6, RAB6A, ANKRD34A, TSEN34, FUT1, STMN2, CAMSAP2,
MEP1A, MAT2B, EGFL6, TECPR2, HOXB2, NEGR1, MYRIP, VPS8, GNAI1, KIAA0319, DEPDC1B, DPH7, PGBD1, CIMIP4, WSB2, KCNV1, ANKRA2, ADAM10, RIBC2, IRF5, OTX1, ZNF830, ZNF286A, ZNF595, PSRC1,
TTLL1, CTDNEP1, NT5C, STEEP1, RAB3GAP2, ZNF507, DCAF17, PAK1, CLPS, TRIB2, ADORA2B, POLR3D, LRRC4C, DGKE, EGR4, TLX2, SLC1A1, FANCG, CES5A, PADI3, INIP, SOX18, HOXD13, PALM2AKAP2, LRRC73,
CASP16P, R3HDM2, AP5M1, NUDT9, PTRH1, LYG2, UVRAG, SNAP23, FLOT1, CTNNA2, VSTM2B, BCL7C, PDGFA, G2E3, LIPT1, CDK8, GMEB1, FGL1, RNF217, POLR2E, TPP2, MMADHC, RAPGEF6, RDH12, SMYD1,
KLF12, NR5A1, SOAT2, ODAPH, SNAI3, RMND1, GP6, PPP3R1, CD302, ADGRB1, ACVR1B, FBF1, POC1A, ARFIP2, LRRC57, ZBTB2, ANGPTL4, CHMP7, BTRC, LRIT1, SUSD5, KIFAP3, EFHD2, RXRG, PNLIPRP2,
AQP7, ACER1, FBXW9, SYNPO2L, CHRND, CDC42SE2, ALAS2, EIF3C, NDST2, CNOT1, NCAM2, IL5RA, NFYB, HTR5A, MYO9A, CASK, LINS1, CIDEA, IRF2BPL, ENSA, ABCB11, ATP6V1D, XRCC6, TMEM81, PIANP,
GIPC1, SLC16A5, STX1A, A3GALT2, DHH, RAB23, FHL2, LAMB3, PROKR1, POMK, PHF21B, RBM5, SHANK2, MAB21L3, SLC4A11, ARID4A, ACOT4, SORBS2, NDRG3, SPIN1, MED22, LCN10, KIFBP, FBXL16, TRIM60,
RPL5, GCC2, GNA14, COMMD10, DOCK3, IFT56, DKKL1, GPRC6A, NWD2, ADAM2, CCL5, SCHIP1, NECTIN3, NDUFAF8, CCNT1, ACTL7B, PNPLA5, ZNF469, CCR9, MRPL40, UBE2E1, CACNG3, RMND5B, HOXC12, CXorf65,
GOLGA4, TNFSF15, ADGRL2, HNRNPUL2, LLPH, OR1L6, HM13, SLC37A2, CCNG2, EFCAB6, MYCT1, DLG3, GNGT1, MST1, CASP3, TIMM17A, HAUS7, SPACA3, EXTL3, FTMT, SNAP25, NDRG4, ZBTB39, SIDT1, CCDC71L,
NFATC4, PRSS12, TRPV2, THRA, GASK1A, GBP5, LRRC41, GBP3, KALRN, IL1A, MAGI2, PEBP4, UBALD2, VPS16, BRPF3, OR52J3, GTSE1, PLAUR, SCYL3, TMEM202, CDKN3, GLOD5, REG3A, COL20A1, RNF214,
SSB, DOK7, USP16, LGI1, RLN1, KCNB1, CWC27, KRTAP15-1, NUMB, AURKB, SLC25A51, SLC17A5, ACSL4, TMOD4, MTPN, WDR74, OR10P1, FETUB, EFNB1, PSMA8, CENPE, DPF1, ARHGEF2, CAPN5, RBM26,
MON1B, CHAC2, SCGB3A2, CETN1, NMT2, NANOS2, ACVR2B, PPP1R21, TARDBP, TCEA3, SLC75A1, CNTLN, EFL1, PCIF1, TLR2, RNASEH1, PSMB3, PXMP2, ZBED5, GLYCTK, PARP9, NGEF, MTR, FIGLA, BAG4,
CCDC181, AURKC, TRRAP, ACACB, GALNT11, HOXA6, ZC3H18, CCDC116, AHRR, CTDP1, VOPP1, PPP2R2C, CELA2A, FBXL14, CDCA8, DPP10, SLC35F2, BPI, BOLA1, CERS5, STUB1, SHISA4, PCLAF, FAAH, UTP14A,
REPS2, HYAL3, CDK9, DNAJB8, EXD2, DNTTIP2, NCSTN, EIF3H, KAT7, MSH4, USP10, GRPR, TXNDC9, RTN4RL1

Low expression (855):
MEX3C, SNTB1, SH3BGRL2, PIDD1, PIGH, CERS2, TPCN2, TYW5, C16orf54, ZC3H12C, CHCHD1, ISCA2, PARP2, ATAD5, BCAS1, PRR18, NOL7, LGI4, PHF20, PLEKHG2, ITGA2, UNC5B, CREBL2, GAB1, IQSEC1,
PKD2L1, EIF1B, NDUFS8, DNPEP, TYMP, TXNRD1, UPK3B, PARD6G, VWCE, MYL9, ZNF726, DEGS1, APEH, CPT1A, STARD9, MTM1, OSBPL7, LRIG1, METTL21C, DLEC1, TAS2R60, TTYH2, IFT70B, FES, PLGRKT,
MAGEA11, P4HB, UQCRFS1, GSN, SMAD2, AGTR2, FGF9, SPINK8, DSG3, SERPIND1, TEX11, CAT, USP40, C20orf96, ARL9, WBP2NL, NFE2L3, OR4N5, RAB20, TMEM132C, ATP13A5, KBTBD2, TPH2, FLNA, DIS3,
BCAN, LRPPRC, IMMP2L, CEPT1, CDHR4, RASGRP3, BLOC1S5, ODF1, PCOLCE, FOXL1, CHRM5, ADGRF4, SRCAP, WDR72, PHAX, SLC4A9, LVRN, DENND2B, CHRNA9, LRRC3C, TRIM28, SPTSSB, CNOT6, MAPK15, TSPAN2,
FADS6, RPS15A, SBK3, MKI67, RPGR, GPHA2, RFT1, TSSK1B, DCN, SNAPIN, G6PD, ZNF688, VSIG10, OR51S1, ATP7B, IZUMO1, IBA57, UBXN7, LY86, HORMAD1, NIPAL4, SP1, IGSF10, DENND4B, SMC1A,
ANKRD55, RPL19, ZNF502, CLCA4, ALDH1A1, ODAD1, FZD6, SDR39U1, AHNAK, GNRHR, ZFP30, MROH7, PRKRA, OCM, HIPK2, TMEM190, PLA2R1, KLF2, PHLDB2, FANCC, OR3A3, RMC1, GRB10, TTK, HTT,
ELOVL6, OSBPL9, PSMB7, SAXO6, MED18, SEPTIN2, MIER1, B3GALT5, UNC13C, SPINT1, RPS11, CUZD1, PTRHD1, PCNX3, JPT2, RGR, CECR2, CLIC6, GRAMD2B, ABCA2, ZNF566, STEAP2, COL4A5, MTHFD1, ZCRB1,
MICB, MTRF1L, PACS2, CEMIP2, ARHGAP12, NSMAF, CCND3, SIX3, TSPAN6, TRIM56, SCRIB, CALHM4, LGALS2, STK33, LHX4, CSF1, DNAJB7, PTGDS, UBE3D, PCBP4, TEAD1, HCCS, DNAH8, GATM, SKIDA1,
IGF2, MTRR, SLC25A17, ZNF605, NOTCH3, MMP15, TIMM21, TMEM43, C1orf50, PTGER1, S100A13, KCNJ16, CD151, LMTK1, GHR, DAAM2, VEGFA, SLIRP, LLGL1, RPL14, LY6D, PRPF4, TNKS, SOX10, LYPD4,
ZFP41, ZCCHC7, GLI3, SLC7A5, ATF1, VPS35L, TMEM225, COPRS, C16orf95, SLC15A4, FNDC8, ASPA, ZNF267, SMARCD3, USP35, HCRTR1, MAGEH1, NEU4, RXFP2, STK36, MSS51, MPI, ST8SIA4, RNF13, EXD1,
HMGA1, HDAC5, ABAT, PAGR1, RCAN3, IGHMBP2, LAPTM4A, WNT2B, MOGAT1, RARRES2, SHD, OLIG1, TMOD2, ACBD4, GLP1R, RANBP6, ELF2, ATP13A4, WDR31, DDX55, SLC25A39, P2RX6, MRGPRX4, TRMU, GJB6,
CISD1, PABPC5, ZNF689, ACADL, NEK1, NRBP1, LOC101928991, ITPR2, C6orf136, UPF1, CRYAB, PBLD, OR7C2, FAM221A, TRIM42, PCSK4, ANKRD44, RRP15, MKRN3, PAIP2, PNKD, CP, CD9, HTR4, DMP1,
TIE1, SNRNP25, RPUSD4, CHCHD2, VSIG8, ZNF423, SH2D6, NR1H3, TMPRSS11F, RSAD2, HACD4, CLASP1, OR9A2, PBRM1, TYW3, MAD1L1, SLC44A1, CYB5R2, PREX2, HYAL4, ATP5MC3, TATDN2, TEX26, SLC6A12, CAPRIN2,
SLC2A1, LFNG, PPFIA1, LTBP3, PDLIM2, NKRF, CLASP2, GHRH, CLCN7, ADCYAP1R1, SLC38A4, DGUOK, CLPSL2, C16orf90, HOXC9, WFDC9, ZDHHC12, OR52B4, MOBP, FHDC1, ENTREP1, PLEKHH1, HYLS1, DIP2A, CSTB,
TMPRSS12, OPALIN, DDIAS, JAM3, UGT8, CLDN1, PHKG1, NBAS, CASQ2, FBXO24, RPL17, FNTA, UBE2I, DDX31, SUOX, CCDC61, SLC12A2, TMEM87B, ARHGAP5, CRTC3, ZSWIM2, USP25, EN2, ORC3, TMEM212,
ALDH5A1, HOXD10, MAJIN, CDADC1, PCNX4, LY6G6D, SLC10A4, SPOPL, RPS17, CTHRC1, CCDC18, MSH6, BRD10, PMP22, ATP5MC1, IL1R1, TGFB2, STARD13, FAN1, ADAP2, GNA13, PRDX1, CSRP1, TBKBP1, IK,
TESPA1, RNASE12, PCOLCE2, PDE9A, MPLKIP, EVA1B, CTRC, PRSS42P, ZAN, VWF, CSHL1, SLC24A5, SEMA5B, OAZ1, MTERF3, NRF1, UROS, ILDR1, BCAM, PDE6C, STXBP3, FOXD4, CMTM5, BDKRB1, CIDEB,
UBN2, SPG7, MMGT1, ELMOD3, MAP3K4, ENPEP, TBC1D9B, NDRG1, IL36A, EEF2, CLDND2, SMARCD2, DYTN, RGS16, SELENOP, EIF3E, FBXL13, ADAMTS13, PCDH9, MAG, ERCC6L2, TMEM258, MRPS15, KLF7, HJURP,
EZR, CCDC146, PLD5, OR6S1, MYL6B, DOCK6, MBP, UTP14C, CCDC34, OPTN, SEMA3B, CLK1, SNX6, KIDINS220, SPESP1, RAB33A, TROAP, NOXRED1, SGCG, KRTDAP, ADAMTS1, GAST, PIKFYVE, P2RX5, ERICH6B,
ALOX15, AVP, CD14, OASL, OR2AG1, GAS2, ADAM30, CYP26B1, C1QL2, PIK3C2B, DPYSL5, PCYT2, SPR, BSG, NDRG2, FANCA, NOP56, ZNF622, PIK3CA, FGFR2, DNAJC18, TIMP4, ZNF790, TBC1D15, DYDC1,
GSTP1, MAP3K10, ADIPOR2, GJC3, NUP37, CTSC, RGS5, SPINDOC, RPS26, MUSTN1, DNAJC3, LRAT, EHMT1, ELAVL2, ERI2, GUCY2D, AMIGO2, AUH, GMNC, FBXO41, PPP6R3, APOO, ABCA7, CA2, SNAP29,
DPYSL3, MAGEL2, MZT1, RPRD2, PLEKHG3, UBE2V2, TTBK2, AMY2B, PANK4, JRKL, ETFA, GLTP, NR1H4, BTF3L4, AGMO, OMD, SLC4A4, PELO, SLC25A34, AK3, HECA, U2SURP, DENND5A, SEMA6D, PAPLN,
ZNF692, MCAM, GPAT4, SPMIP10, IFTAP, FASN, PIWIL4, ISYNA1, ADGRE5, TCF12, PARVB, TMBIM1, CFL2, C8orf74, DNAJB13, NAGLU, TAOK2, DNAJC11, CEP112, CCL17, SERPINF2, CCDC6, FAM181B, GLUL, GATC,
KCNA10, EVI2A, MOG, MSN, CCDC13, ELK4, DNASE1, MSTO1, MTSS2, ICE2, GAREM2, GLIS3, HDAC8, OR1N2, RAB8A, EML3, DNAJC6, HDHD2, CRBN, METTL21A, TRUB1, SORBS3, TEKTL1, TCF20, MAST1,
CRYGN, LYPLA1, LAX1, ABCA13, NDUFA1, CHFR, DDO, ELOF1, TICRR, ITGB1BP1, MR1, NLRC3, SFPQ, B3GALNT2, CUL3, RPL3L, MAP3K21, TENT4B, PARN, TVP23A, SFXN5, TAF4B, ARAP1, ARHGEF10, HUNK,
HK2, GSDMD, MC3R, POLR2M, ZNF467, SPAG8, RBBP5, ADAMTS6, ECE2, GJD4, VSX1, DKK4, PLXNB3, GABRG1, LRRC63, CNIH3, SALL1, KRT14, PDCD6IP, WSCD1, PTCHD3, IDUA, LCORL, NPR2, TAFAZZIN,
GKAP1, DESI1, MS4A8, PNKP, ZNF354B, MGP, POLD4, PAQR8, HCN2, INPP5B, SAR1B, TPD52L3, MARCO, UCK1, FREM1, NBR1, MAP2K6, TYW1, SLC16A1, PHYKPL, HNRNPH1, RWDD2A, BRF2, PEG3, INSIG1,
NDUFA3, RIT2, ENDOD1, OSBPL1A, SLC22A8, MORC1, MDGA2, HES7, OR6N1, GABRA2, APLN, HNRNPH3, LDLR, TTC38, TUBE1, TIMP3, CAPN2, SEMA4G, PHLPP1, DEPDC7, AAMDC, ANGPT4, ZNF296, CDK5, CD99L2,
TACC3, AURKAIP1, NFKB2, PIAS2, CFTR, ARHGEF40, ZKSCAN2, MMP10, ECI2, DIAPH1, DDR1, PGGT1B, PANX2, SLC6A13, CHD7, SLC7A10, TBPL2, NFYC, CPXM1, COQ7, ACSL1, TUBB3, TRDMT1, HDAC6, RPL26,
MXRA8, TSPOAP1, ZNF667, S100A16, ARID3A, ZNF567, BMPR1A, CD82, OR2C1, LYRM9, NOTCH2, DBNDD2, CD69, NXPE2, RAB31, DLK1, MYNN, PAQR5, PLEKHB2, ADGRV1, ZEB1, DDX11, TMEM80, OR51B6, ITGA8,
FOLR1, SMCO1, DLGAP5, PMEL, C1S, RAB38, THEM4, SNX19, LPXN, AHCYL2, PFDN4, RASSF8, STMND1, CYGB, PLEKHA8, HMGXB4, KLF8, TCHP, POU2F1, CALU, JUP, RAMP2, SOCS5, HDHD3, QTRT2,
SQLE, FAM170B, ANXA10, SLC4A2, UBALD1, KCTD5, DBX1, PHLDB1, KLK6, HVCN1, DUSP10, SEPTIN4, CCT4, KCNJ13, PTPMT1, PYROXD2, NDUFA9, UAP1L1, ADAMTSL5, NUDT11, UBE2L3, PLPP4, SACM1L, NXN, CENPI,
MSANTD3, TNS3, FAM114A2, PLCB2, CLK3, ABCA1, WNT16, OR14J1, INPP5F, KAT2B, AGAP1, GRIA4, DSP, AGTRAP, XIAP, MAP4K2, SERPINB1, SLC28A1, M6PR, CREG1, STC2, CBFB, PRKAA1, RASL11A, CCP110,
WDR35, SLC29A1, MSX1, HS6ST2, ODF2L, USP8, UMPS, CLDN2, FRAT1, BCAP31, RERG, SLC18A1, LRRC34, SLC6A15, CYSLTR1, RCHY1, SGCD, SLC30A5, KLHL22, SERPINH1, OCIAD1, ATP11C, ESRRG, AVL9, MCM8,
PROP1, CREB3L1, CTPS1, STPG4, CNTFR
